Set: cldn11
Organism: Homo sapiens
Source: Harmonizome dataset GeneRIF Biological Term Annotations
Set type: biological term
Association: gene-biological term associations from literature-supported statements describing functions of genes
Measurement: association by literature curation
claudin 11. This gene encodes a member of the claudin family. Claudins are integral membrane proteins and components of tight junction strands. Tight junction strands serve as a physical barrier to prevent solutes and water from passing freely through the paracellular space between epithelial or endothelial cell sheets, and also play critical roles in maintaining cell polarity and signal transductions. The protein encoded by this gene is a major component of central nervous system (CNS) myelin and plays an important role in regulating proliferation and migration of oligodendrocytes. Mouse studies showed that the gene deficiency results in deafness and loss of the Sertoli cell epithelial phenotype in the testis. This protein is a tight junction protein at the human blood-testis barrier (BTB), and the BTB disruption is related to a dysfunction of this gene. Alternatively spliced transcript variants encoding different isoforms have been identified.[provided by RefSeq, Aug 2010] (NCBI Entrez Gene Database, 5010)

Genes (2):
CLDN11, MIR1275
